alpha 1-antitrypsin deficiency
Mus musculus, Alliance of Genome Resources disease annotations

A plasma protein metabolism disease that has material basis in defective production of the protease inhibitor alpha 1-antitrypsin (A1AT), leading to decreased A1AT activity in the blood and lungs, and deposition of excessive abnormal A1AT protein in liver cells.

Identifier: DOID:13372
Synonyms: A1ATD; AAT deficiency; alpha 1-antitrypsin deficiencies; alpha-1-antitrypsin deficiency, autosomal recessive; alpha-1 protease inhibitor deficiency; Alpha-1 Related Emphysema
Parent terms: is a plasma protein metabolism disease; is a liver disease; is a lung disease; is a Subcutaneous Emphysema
Evidence codes: IEA electronic annotation; TAS traceable author statement

Associated genes (22):
- Serpina1: implicated, TAS (Serpina1<em#Chmu>) PMID:29453277
- Serpina1a (serine (or cysteine) peptidase inhibitor, clade A, member 1A): implicated via orthology, IEA based on SERPINA1 (Hsa)
- Serpina1b (serine (or cysteine) preptidase inhibitor, clade A, member 1B): implicated via orthology, IEA based on SERPINA1 (Hsa)
- Serpina1c (serine (or cysteine) peptidase inhibitor, clade A, member 1C): implicated via orthology, IEA based on SERPINA1 (Hsa)
- Serpina1d (serine (or cysteine) peptidase inhibitor, clade A, member 1D): implicated via orthology, IEA based on SERPINA1 (Hsa)
- Serpina1e (serine (or cysteine) peptidase inhibitor, clade A, member 1E): implicated via orthology, IEA based on SERPINA1 (Hsa)
- Serpinb11 (serine (or cysteine) peptidase inhibitor, clade B (ovalbumin), member 11): implicated via orthology, IEA based on nec (Dme)
- Serpinb13 (serine (or cysteine) peptidase inhibitor, clade B (ovalbumin), member 13): implicated via orthology, IEA based on nec (Dme)
- Serpinb1a (serine (or cysteine) peptidase inhibitor, clade B, member 1a): implicated via orthology, IEA based on nec (Dme)
- Serpinb1b (serine (or cysteine) peptidase inhibitor, clade B, member 1b): implicated via orthology, IEA based on nec (Dme)
- Serpinb1c (serine (or cysteine) peptidase inhibitor, clade B, member 1c): implicated via orthology, IEA based on nec (Dme)
- Serpinb3a (serine (or cysteine) peptidase inhibitor, clade B (ovalbumin), member 3A): implicated via orthology, IEA based on nec (Dme)
- Serpinb3b (serine (or cysteine) peptidase inhibitor, clade B (ovalbumin), member 3B): implicated via orthology, IEA based on nec (Dme)
- Serpinb3c (serine (or cysteine) peptidase inhibitor, clade B, member 3C): implicated via orthology, IEA based on nec (Dme)
- Serpinb3d (serine (or cysteine) peptidase inhibitor, clade B (ovalbumin), member 3D): implicated via orthology, IEA based on nec (Dme)
- Serpinb5 (serine (or cysteine) peptidase inhibitor, clade B, member 5): implicated via orthology, IEA based on nec (Dme)
- Serpinb7 (serine (or cysteine) peptidase inhibitor, clade B, member 7): implicated via orthology, IEA based on nec (Dme)
- Serpinc1 (serine (or cysteine) peptidase inhibitor, clade C (antithrombin), member 1): implicated via orthology, IEA based on nec (Dme)
- Serpind1 (serine (or cysteine) peptidase inhibitor, clade D, member 1): implicated via orthology, IEA based on nec (Dme)
- Serpini1 (serine (or cysteine) peptidase inhibitor, clade I, member 1): implicated via orthology, IEA based on nec (Dme)
- Serpini2 (serine (or cysteine) peptidase inhibitor, clade I, member 2): implicated via orthology, IEA based on nec (Dme)
- Syvn1 (synovial apoptosis inhibitor 1, synoviolin): implicated via orthology, IEA based on HRD1 (Sce)
